Relations of Homo sapiens EXOC6 in curated interaction databases, through Pathway Commons

EXOC6 interacts with ALB (IntAct/BioGRID) [PMID 15174051]; APLNR (IntAct/BioGRID) [PMID 28514442, 33961781]; APP (IntAct/BioGRID) [PMID 21163940]; BTNL9 (BioGRID) [PMID 33961781]; C3orf18 (BioGRID) [PMID 33961781]; C5AR2 (BioGRID) [PMID 33961781]; CA14 (BioGRID) [PMID 26186194, 33961781]; CARD19 (IntAct/BioGRID) [PMID 28514442, 33961781]; CD70 (IntAct/BioGRID) [PMID 28514442, 33961781]; CD80 (BioGRID) [PMID 33961781]; CHRM4 (IntAct/BioGRID) [PMID 28514442, 33961781]; CLEC16A (BioGRID) [PMID 36538041]; CMKLR1 (BioGRID) [PMID 33961781]; CUL3 (BioGRID) [PMID 35563538]; CXCR4 (BioGRID) [PMID 33961781]; CYP2C8 (BioGRID) [PMID 21163940]; DSN1 (IntAct/BioGRID) [PMID 26186194, 28514442, 33961781]; DTNBP1 (IntAct/BioGRID) [PMID 26186194, 28514442, 33961781]; ECSIT (IntAct/BioGRID) [PMID 21163940]; EFNB1 (BioGRID) [PMID 33961781]; EGFR (BioGRID) [PMID 23956138]; EXOC1 (IntAct/BioGRID) [PMID 27173435, 28514442, 33961781, 35831314]; EXOC2 (IntAct/BioGRID) [PMID 22939629, 26344197, 27173435, 28514442, 33961781, 35831314]; EXOC3 (IntAct/BioGRID) [PMID 22939629, 26344197, 27173435, 28514442, 33961781, 35831314]; EXOC4 (IntAct/BioGRID) [PMID 25594178, 26344197, 27173435, 28514442, 33961781, 35831314].
EXOC6 interacts with EXOC5 (IntAct/BioGRID) [PMID 26344197, 27173435, 28514442, 32296183, 33961781, 35831314]; EXOC6B (IntAct/BioGRID) [PMID 27173435, 33961781]; EXOC7 (IntAct/BioGRID) [PMID 26344197, 27173435, 28514442, 33961781, 35831314]; EXOC8 (IntAct/BioGRID) [PMID 26344197, 27173435, 28514442, 33961781, 35831314]; EXOSC1 (IntAct/BioGRID) [PMID 21163940]; FAM174A (BioGRID) [PMID 33961781]; FAM234A (BioGRID) [PMID 33961781]; FPR1 (BioGRID) [PMID 33961781]; GCDH (IntAct/BioGRID) [PMID 21163940]; GLE1 (IntAct) [PMID 32814053]; GNAQ (IntAct/BioGRID) [PMID 28514442]; GPR17 (BioGRID) [PMID 33961781]; GPR182 (BioGRID) [PMID 33961781]; GYPA (BioGRID) [PMID 33961781]; IL1R2 (IntAct/BioGRID) [PMID 28514442, 33961781]; IMMT (IntAct/BioGRID) [PMID 27173435]; LMBR1L (BioGRID) [PMID 31073040]; LOXL4 (IntAct/BioGRID) [PMID 21163940]; MAS1 (BioGRID) [PMID 33961781]; MAST1 (IntAct/BioGRID) [PMID 21163940]; MYO5A (BioGRID) [PMID 22172676]; MYO5B (BioGRID) [PMID 26553929]; NAE1 (BioGRID) [PMID 26344197]; NOS3 (IntAct/BioGRID) [PMID 21163940]; NPTN (BioGRID) [PMID 33961781].
EXOC6 interacts with NPY2R (IntAct/BioGRID) [PMID 28514442, 33961781]; NR3C1 (BioGRID) [PMID 31182584]; NTRK1 (BioGRID) [PMID 25921289]; P2RY10 (BioGRID) [PMID 33961781]; PRDX2 (IntAct/BioGRID) [PMID 21163940]; PRKN (BioGRID) [PMID 35256949]; PSEN2 (IntAct/BioGRID) [PMID 21163940]; PSMD14 (BioGRID) [PMID 35530310]; PTH1R (BioGRID) [PMID 33961781]; RAB11A (BioGRID) [PMID 26553929, 34079125]; RAB8A (IntAct/BioGRID) [PMID 26553929, 27173435]; RAP1A (IntAct/BioGRID) [PMID 28514442, 33961781]; RNF32 (BioGRID) [PMID 21163940]; SAMM50 (BioGRID) [PMID 33961781]; SCN2B (IntAct/BioGRID) [PMID 26186194, 28514442]; SEMA4C (BioGRID) [PMID 33961781]; SIGLECL1 (IntAct/BioGRID) [PMID 28514442, 33961781]; SLC18A2 (BioGRID) [PMID 33961781]; SPRED1 (IntAct) [PMID 32814053]; STX11 (IntAct/BioGRID) [PMID 28514442, 33961781]; STX3 (BioGRID) [PMID 26553929]; STX7 (BioGRID) [PMID 34079125]; TACSTD2 (BioGRID) [PMID 33961781]; TBC1D30 (BioGRID) [PMID 26553929]; TIPARP (BioGRID) [PMID 35439318].
EXOC6 interacts with VIPR2 (BioGRID) [PMID 33961781]; VPS33A (BioGRID) [PMID 29778605]; VPS53 (IntAct/BioGRID) [PMID 28514442, 33961781]; XRCC3 (IntAct/BioGRID) [PMID 26496610]; ZRANB1 (BioGRID) [PMID 35944360].
EXOC6 is in a complex with EXOC1 (IntAct/CORUM) [PMID 11493706, 14681455, 22420621, 25964651, 26240175]; EXOC2 (IntAct/CORUM) [PMID 11493706, 14681455, 22420621, 25964651, 26240175]; EXOC3 (IntAct/CORUM) [PMID 11493706, 14681455, 22420621, 25964651, 26240175]; EXOC4 (IntAct/CORUM) [PMID 11493706, 14681455, 22420621, 25964651, 26240175]; EXOC5 (IntAct/CORUM) [PMID 11493706, 14681455, 22420621, 25964651, 26240175]; EXOC7 (IntAct/CORUM) [PMID 11493706, 14681455, 22420621, 25964651, 26240175]; EXOC8 (IntAct/CORUM) [PMID 11493706, 14681455, 22420621, 25964651, 26240175].